# 5'-deoxynucleotidase activity

Organism: Aspergillus nidulans FGSC A4
Source: Gene Ontology annotations
Aspect: molecular function
Evidence codes: IBA biological aspect of ancestor; IEA electronic annotation

Catalysis of the reaction: a 2'-deoxyribonucleoside 5'-phosphate + H2O = a 2'-deoxyribonucleoside + phosphate.

Genes annotated directly (1):
- ANIA_06188 (HD domain-containing protein): enables, IBA; IEA

Identifier: GO:0002953
Parent terms: is a 5'-nucleotidase activity
